Absent Earlobe
Homo sapiens, Harmonizome dataset DisGeNET Gene-Phenotype Associations

Absence of fleshy non-cartilaginous tissue inferior to the tragus and incisura. (Human Phenotype Ontology, HP_0000387)

Link: https://www.disgenet.org/browser/0/1/0/C1849364
Set type: phenotype
Association: gene-phenotype associations curated from genetic association studies
Measurement: genetic association by data aggregation from genome-wide association and other genetic association studies

Genes (14):
B4GALT7 ESCO2 CENPE ATR ATRIP PLK4 TRAIP CEP152 COL3A1 CHD7 PCNT CPAP RBBP8 POLR3A
